Gene set: PMC11620327-aln-142-052-s001.pdf-40-FLI1_FLI1
Species: Homo sapiens
Database: Harmonizome dataset Rummagene Transcription Factor Associations 2026
Study: PMC11620327
Set type: transcription factor
Association: gene-transcription factor associations from automated text-mining of biomedical literature
Measurement: association by text-mining

Genes (50):
- EXOC3L1 (exocyst complex component 3 like 1)
- TPT1 (tumor protein, translationally-controlled 1)
- CEBPE (CCAAT enhancer binding protein epsilon)
- FES (FES proto-oncogene, tyrosine kinase)
- AKT1 (AKT serine/threonine kinase 1)
- RILPL1 (Rab interacting lysosomal protein like 1)
- ALKBH1 (alkB homolog 1, histone H2A dioxygenase)
- ZP2 (zona pellucida glycoprotein 2)
- IRF8 (interferon regulatory factor 8)
- HDAC7 (histone deacetylase 7)
- UBC (ubiquitin C)
- TUBA1A (tubulin alpha 1a)
- CX3CL1 (C-X3-C motif chemokine ligand 1)
- TRPV4 (transient receptor potential cation channel subfamily V member 4)
- CUX2 (cut like homeobox 2)
- PAX9 (paired box 9)
- GAS6 (growth arrest specific 6)
- MEIS2 (Meis homeobox 2)
- IGF1 (insulin like growth factor 1)
- LAMP1 (lysosome associated membrane protein 1)
- THSD1 (thrombospondin type 1 domain containing 1)
- DLGAP5 (DLG associated protein 5)
- GABRA5 (gamma-aminobutyric acid type A receptor subunit alpha5)
- FERMT2 (FERM domain containing kindlin 2)
- OTX2 (orthodenticle homeobox 2)
- RELA (RELA proto-oncogene, NF-kB subunit)
- GABRB3 (gamma-aminobutyric acid type A receptor subunit beta3)
- KATNB1 (katanin regulatory subunit B1)
- PLCG2 (phospholipase C gamma 2)
- RGCC (regulator of cell cycle)
- EDNRB (endothelin receptor type B)
- PML (PML nuclear body scaffold)
- RORA (RAR related orphan receptor A)
- TCL1A (TCL1 family AKT coactivator A)
- TM6SF1 (transmembrane 6 superfamily member 1)
- SEMA7A (semaphorin 7A (JohnMiltonHagen blood group))
- SIAH1 (siah E3 ubiquitin protein ligase 1)
- SMAD3 (SMAD family member 3)
- MDM2 (MDM2 proto-oncogene)
- NDFIP2 (Nedd4 family interacting protein 2)
- SCUBE2 (signal peptide, CUB domain and EGF like domain containing 2)
- RAB27A (RAB27A, member RAS oncogene family)
- NHERF2 (NHERF family PDZ scaffold protein 2)
- BHLHE41 (basic helix-loop-helix family member e41)
- ADGRG1 (adhesion G protein-coupled receptor G1)
- TNFRSF17 (TNF receptor superfamily member 17)
- DLEU7 (deleted in lymphocytic leukemia 7)
- PSEN1 (presenilin 1)
- RUBCNL (rubicon like autophagy enhancer)
- CDKN1B (cyclin dependent kinase inhibitor 1B)
